Organism: Homo sapiens
Source: Enrichr library CellMarker 2024
Set type: marker genes of a cell type
Resource: http://bio-bigdata.hrbmu.edu.cn/CellMarker/

Genes (20):
IL6R IL3RA FCGR1A PTPRC KIT FCGR2A CD9 FCER2 CSF2RA TPSAB1 IL2RA CR1 ENPP3 IL2 IL5RA CD33 PPP1R9B SIGLEC6 FUT4 HPGD

Gene set: Mast Cell Undefined Human
